Organism: Caenorhabditis elegans
Source: WormEnrichr library GO Biological Process 2018
Set type: genes annotated to a Gene Ontology biological process

Genes (35):
unc-11 rab-6.2 vps-4 tag-123 bbs-8 Y57G11C.22 osm-12 npp-1 rab-3 daf-25 ZK858.6 let-413 F23C8.13 arl-5 mgrn-1 dlg-1 snx-1 npp-8 vps-35 lin-2 syd-2 Y41D4A.4 unc-104 lin-7 rme-8
tsp-12 ego-2 lin-10 mics-1 erm-1 pigw-1 ppfr-4 rab-8 rab-10 ttc-7

Set: protein localization to membrane (GO:0072657)
